microRNA set: AUCCUUG
Species: Homo sapiens
Database: miEAA, miRBase Seed family mature

microRNAs (2):
- hsa-miR-362-5p
- hsa-miR-500b-5p
